programmed cell death
Canis lupus familiaris, Gene Ontology annotations

A process which begins when a cell receives an internal or external signal and activates a series of biochemical events (signaling pathway). The process ends with the death of the cell.

Identifier: GO:0012501
Parent terms: is a cell death
Child terms with annotated genes: apoptotic process (281); programmed cell death involved in cell development (1); autophagic cell death (2); cornification (3); programmed necrotic cell death (12); programmed cell death in response to reactive oxygen species (3); granzyme-mediated programmed cell death signaling pathway (7); pyroptotic cell death (3); mitochondrial outer membrane permeabilization involved in programmed cell death (9)
Aspect: biological process
Evidence codes: IBA biological aspect of ancestor; IEA electronic annotation

Genes annotated directly (2):
- HTRA1 (HtrA serine peptidase 1): involved in, IBA; IEA
- HTRA4 (HtrA serine peptidase 4): involved in, IBA; IEA

Genes annotated directly: involved in, IEA (11):
- GSDME (gasdermin E)
- TRAF2 (TNF receptor associated factor 2)
- CASP2 (caspase 2)
- NRADD (neurotrophin receptor associated death domain)
- PJVK (pejvakin)
- AIFM1 (apoptosis inducing factor mitochondria associated 1)
- IRF3 (interferon regulatory factor 3)
- PRICKLE1 (prickle planar cell polarity protein 1)
- BCL10 (BCL10 immune signaling adaptor)
- PPIF (peptidylprolyl isomerase F)
- HTRA2 (HtrA serine peptidase 2)

Further genes annotated to more specific terms (297):
IFI6 LOC102156509 DDX5 PPP1R13B CRIP1 TFPT INHBA LONRF2 TNF DDIT4 MCL1 DNASE2B BCL2L14 BNIP3L IFI27L2 XKR7 E2F1 BCL2L11 TMEM109 TCHP HIPK1 CDKN1A HIPK2 PBLD TRAF7
ENDOG RIPK1 TGFB2 CARD9 UACA PML ATF4 TP53INP1 SGPL1 ACVR1B TBX2 SAV1 G0S2 IFNG BBC3 ATF2 TMEM117 CDK5RAP3 ITGAV DEDD2 DNASE2 CYLD FASLG A0A8I3QT53 CCAR2
AEN BOK CTF1 DAP XKR4 MLLT11 GSK3A PHLDA3 ERN1 RIPK3 FASTKD2 ZDHHC3 IKBKG LOC119868890 ERO1A ZNF622 HSF4 CDK5 TSC2 TM2D1 EP300 PDPK1 IL18 CTSH RYR2
PI3 ATCAY TGFBR2 KREMEN1 PRUNE2 KRT10 CIDEB TP53 PDCD10 GLI3 GSK3B CIDEC BAD CUL3 DIDO1 NINJ1 CARD8 TP73 DEDD STK4 A0A8I3PVH6 PRKDC CUL1 FAP BLOC1S2
CYFIP2 BNIPL NAIF1 EXOG NGF EMP1 DAPL1 TRADD MDM2 MELK ANXA6 NGFR A0A8I3P1P7 BMPR2 BAG6 EPHA2 DYRK2 CASP8 A0A8I3P0M8 VPS35 A0A8I3MTT2 SRGN MCM2 PLSCR1 PLSCR3
FADD DNAJC10 PPP2R1B BLCAP FOXO1 HIC1 CRADD IL12A DAPK2 CASP9 IRF1 NFKBIZ A0A8I3P0X2 PARP1 GZMB PDE3A BAG3 HIP1R PRF1 DFFB CASP6 CASP3 MYD88 GSDMD TNFRSF1B
LOC486082 JMY SYK STPG1 PLEKHO2 CDKN2D ACAA2 TGFB1 GGCT BID ALKBH7 NKX3-1 C19orf12 CIDEA RELT PRKCD DMPK TP63 TOP2A IER3 DAPK1 BCL2L2 ERN2 BABAM2 QRICH1
SLC1A1 TP53BP2 TNFRSF9 A0A8I3MH97 BCL2 FAS CAPN10 POU4F1 DIABLO BIRC2 BCL2A1 FNIP2 SIX3 RRP8 BNIP2 LGALS12 EDNRA VPS54 DNM1L CECR2 NPR2 A0A8I3P6Z7 HIP1 PAK5 IL6
CLU TNFSF12 ATN1 LOC100688321 NOTCH2 DAP3 SELENOK DAPK3 XKR8 TLR3 ZPR1 CASP8AP2 PYCARD RNF186 BAX STK11 HSPD1 FHIT ERBB3 A0A8I3RXZ7 CAV1 GZMK STK3 BNIP3 BMF
APAF1 MARCKS LMTK1 ATM DDX47 CD70 CD27 NME1 BCL2L13 TOPORS PAWR IL1A DELE1 BAK1 LAMP1 TMEM238L PDCD6 TRIB3 GAPDH AIFM2 BCL2L1 XAF1 IKBKE PIDD1 NLRP1
TNFRSF21 GZMA DAXX SPG7 PDCD2L CEBPB FIS1 MAP3K5 DAB2IP PMAIP1 PTPMT1 ATG3 COA8 PDK1 DFFA SMAD4 PMP22 SIK1 RNF41 STK25 ERBB4 DICER1 TRPC5 P2RX4 BNIP1
A0A8I3MHY8 LMBR1L SIVA1 TRPM7 SLIT3 DDIT3 A0A8I3MAL8 OGT TGM1 LOC102153893 DNASE1L3 PDK2 MYBBP1A NAE1 GABARAP FAM162A GRAMD4 NR3C1 CHEK2 CDIP1 CASP7 BIK
